GO term: retrograde axonal transport of mitochondrion
Species: Rattus norvegicus
Database: Gene Ontology annotations
Description: The directed movement of mitochondria along microtubules in axons towards the cell body and away from the presynapse.
Identifier: GO:0098958
Synonyms: retrograde axon transport of mitochondria
Parent terms: is a retrograde axonal transport; is a axonal transport of mitochondrion
Aspect: biological process
Evidence codes: IBA biological aspect of ancestor; ISO sequence orthology

Genes annotated directly (3):
- Agtpbp1 (ATP/GTP binding carboxypeptidase 1): acts upstream of or within, ISO
- Actr10 (actin related protein 10): involved in, IBA
- Agbl4 (AGBL carboxypeptidase 4): acts upstream of or within, ISO
